Curated Gene Ontology annotations of one organism
Evidence codes: EXP inferred from experiment

plasma membrane (cellular component, GO:0005886)
- Sfum_3364 (L-lactate transporter): located in, EXP PMID:31201333

Organism: Syntrophobacter fumaroxidans MPOB
